anterior olfactory area, dorsal part
Mus musculus, Enrichr library Allen Brain Atlas

Set type: genes expressed above or below the brain average in a brain structure
Resource: http://www.brain-map.org/

Up-regulated or higher (301):
Mst1 Zp3 Llph Cd300lf Ppfibp1 Cnga1 Ankrd1 Il36b Kiss1 Lyzl1 Gal3st2 Trpm1 Eri1 Rbm11 Crybb3 Bub1b Foxa3 Slc12a1 Tdrd6 Pbk Atm Nemp2 Chic2 Zfyve21 Il1a
Dntt Ehf C9ORF43 Nr2e1 Ripk4 Zscan21 Dcx Fgfrl1 Otx1 Pdia2 Agbl2 Ppara Pcdhb5 Erich1 Prps1l1 Zfp82 Ovch2 Ap1m2 Cpa4 Dclre1c Nhlh1 Glod5 Alas2 Kif18b OR1L6
Nhlrc2 Gngt1 Slc16a5 Casp4 Rac2 Il1rl2 Arhgef16 Dpep2 Gdf15 Ikzf4 Lcn2 Nphs1 Fzd10 Mei4 Tbc1d21 Ghrl CXORF65 Ankrd17 Ms4a13 Gen1 Magohb Myocd Plac8l1 Chsy1 Prom1
Serpina5 Or52b2 Six5 Ccl5 C1d Prrt4 Slco4c1 Lipt1 Ybey Ces5a Tm7sf3 Igbp1 Nr0b2 Dtymk Noxa1 Rps27l Spata22 Tfpi2 Dpp4 Tmem40 Tmem179b Zbtb39 Snapc2 Calcrl Cidea
Fgf4 Gatc Mtr Or13j1 Dpys Bcl2a1a Nphp1 Dedd Igsf1 Upf3b C1ORF162 C1ORF146 Bpifb4 Il20rb Cwh43 Or2v2 Snai3 Tmem52 Myo1g Has2 Paox Kcnj2 Pnma5 Entpd8 Pla2g4c
Mmp21 C1ORF52 Ninj2 Lrp5 Bpifa2 Kank1 Smyd1 Lrfn3 Slc7a7 Gng4 Ascc3 Dynlt4 Tatdn3 Ftmt Pemt Pglyrp3 Prdm1 Polr1h Gpr141 ZNF595 Lypd5 Hnf4g Tpmt Zfp511 Agbl3
Serpinb2 Selp Plin1 Sema4d Mtap Bace2 Neu4 Hcrtr2 Clnk Npc1l1 Snapc5 Mctp1 Tlr2 Myot Cytip S100g Tshb Nhlrc3 Pot1a Efna4 Hexd Cradd Clec10a Crx Slc6a19
Rsbn1l Liph Ciao2a Rhag Klk9 Gprc5a Kank3 Prpsap1 Spag11b Dnajb9 Crls1 Ggps1 LTO1 Mall Abcb11 Tmprss15 Cpsf4l Dll1 Sox11 Ugt2a1 Cd300ld C9ORF116 Slc22a14 Slmap Psma8
Neurog3 Bend7 Colec10 Emp1 Gata1 Ggcx B4galt4 Cd300c Lrr1 Lcn6 Tff3 Arsi Gpr65 Ints2 Ca3 Fabp4 Nlrp9b Neurod4 Siglec1 Clec7a Selenov Mettl27 Ydjc Cpa5 Prim1
TAS2R10 Chmp6 Sox17 Tmem181a Bst1 Rnasel Crb1 Chrna10 Cpb2 Trem1 Slc13a2 Aurkc Lmln Psapl1 Trip13 Asb7 C10ORF128 Btnl2 Rab44 Rapsn Tmem54 Nr5a1 Il1rn Ptger2 Ankrd60
Bhmt2 Acvr2b Dnajc5g LOC730159 Prr15l Mdh1b Neil2 OR7C1 Vgll2 Pyy Or56a3 Hnf1a Kdelr2 Pgap1 Rorc Gabrr1 C1qtnf6 CYP2C9 Clec1a Uxt Cdh16 Cngb3 Shc4 Rnf183 Kel
Golga4 Akap7 Ncapg2 Ugt3a1 Sap18 Dcstamp Htr7 Noto Kif26a Cox15 Bpifb6 Fam120c Dusp22 Trim40 Ptprh Dmrta1 Klhl31 Figla Srd5a1 CHST6 Bpi Tgm6 Cr2 Msln Slc35f2
Or10a2

Down-regulated or lower (300):
A1bg, Abat, Abhd15, Ache, Actl9, Adam11, Adcy7, Adpgk, Adprhl1, Aga, Agmat, Agtr2, Aifm2, Ak8, Akap12, Ampd2, Angpt4, Ankrd24, Ankrd33, Ankrd55, Anxa9, Apcs, Apeh, Arhgap9, Arhgef40,
Arl6ip4, As3mt, Aspg, Tat, Atg10, Atmin, Atp13a4, Atp4a, Atp7b, B3galt5, Bend6, Blmh, Bloc1s1, Bmp15, Bpifc, Btd, C12ORF66, C16ORF70, C17ORF53, C1ORF194, C4ORF50, Carmil3, Cbln1, Ccdc137, Ccdc68,
Ccnd3, Cct8, Cd81, Cdh3, Cgnl1, Chst3, Ciao1, Ciita, Clcn5, Clic6, Col15a1, Commd5, Cops9, Cpt1a, Creb3l1, Crebl2, Cript, Cstb, Cubn, Cxcr6, Cyp26a1, Cyp26b1, CYP4A22, Cysltr1, Dcn,
Dennd2c, Dgkq, Dhrs13, Dhrs7c, Dip2c, Dpy19l4, Dsg3, Dsn1, Dus4l, Dynlt5, Ears2, Echs1, Efemp2, Ehd2, Eif1b, Elovl1, Endod1, Entpd3, Epha1, Ephb4, Esrp2, Etfa, Etfrf1, Ets1, Exosc4,
F3, Fam149a, Fam76b, Fam89b, Fbln1, Fbn2, Fbxw8, Flnb, Fnta, Folr1, Foxb1, Foxl1, Foxo4, Fshb, G6pc3, Gabrq, Galm, Galr1, Gbp4, Gfra4, Ggn, Gjd3, Glrx5, Gpr108, Gpr87,
Grk1, Gsto2, Hapln4, Hcn2, Ppox, Hcrtr1, Hes6, Hes7, Hmx3, Hpn, Hscb, Htr1b, Ifng, Igfals, Il1r1, Il33, Il6st, Impg1, Inpp5f, Iqcg, Iqub, Irak3, Irx1, Irx2, Itk,
Kank4, Kctd5, KIAA1751, Kif22, Kif9, Klhdc10, Lamb2, Lamtor2, Lat, Ldlr, Letmd1, LOC100130301, Lox, Lrguk, Lrpprc, Lrrc39, Lrrcc1, Ltbp3, Lum, Ly75, M6pr, Mad2l1bp, Maea, Gckr, Marchf2,
Mcat, Megf11, Mitd1, Mpp4, Mrap2, Mrps35, Mtmr10, Mtrr, Myl2, Nat8, Ncr1, Ndufs8, Nek11, Nexn, Nfkbie, Nlrc3, Nodal, Nop53, Notch4, Npbwr1, Nup37, Nxn, Ofd1, Olfm4, Olfml2b,
Olig3, Or51d1, Orc3, Osbpl9, Otx2, Pakap, Pam16, Pdk3, Pgm1, Pgpep1l, Phospho2, Plaat3, Pnma3, Pno1, Pnpla2, Pou2af1, Pparg, Prickle3, Prodh2, Prox2, Prss42, Ptgds, Ptpn18, Ptprcap, Rabep2,
Rabl2, Rbms3, Rbpms2, Rcan3, Rec8, Recql4, Ret, Retsat, Rhbdd1, Rhod, Rhoj, Rnf115, Sdsl, Sfxn4, Slc16a6, Slc17a3, Slc1a6, Slc27a2, Slc29a1, Slc4a2, Slc5a9, Sncg, Sntn, Snx31, Spag4,
Spast, Spata4, Spatc1, Srsf11, St8sia4, Stard10, Stard9, Stat1, Stoml3, Taf13, Tagln2, TAS2R4, Tekt4, Timm17b, Tmbim4, Tmem126b, Tmem208, Tmprss4, Tnfsf14, Tnrc6a, Tppp3, Traf2, Trim28, Trmt112, Tsc22d4,
Tspan10, Tspan6, Ttc21a, Tyrp1, Ube2d2a, Ube2f, Ube2i, Ube2l6, Ucp3, Uspl1, Vat1l, Vsig8, Washc3, Washc4, Wfdc9, Whrn, Wwtr1, Yipf2, Zdhhc20, Zfp512, Zfp521, Zfp609, ZNF35, ZNF566, Znrf4
